# GO0046579 positive regulation of ras protein signal transduction

Organism: Mus musculus
Source: miEAA, miRWalk GO mature

microRNAs (13):
- mmu-miR-181a-5p
- mmu-let-7b-5p
- mmu-miR-34b-5p
- mmu-miR-362-5p
- mmu-miR-1a-3p
- mmu-miR-15a-5p
- mmu-miR-26a-5p
- mmu-miR-7b-5p
- mmu-miR-24-3p
- mmu-miR-31-5p
- mmu-miR-758-3p
- mmu-miR-30e-5p
- mmu-miR-324-3p
